esophageal carcinoma
Homo sapiens, Harmonizome dataset GWASdb SNP-Disease Associations

Tumors or cancer of the ESOPHAGUS. (Experimental Factor Ontology, EFO_0002916)

Link: http://jjwanglab.org/gwasdb/gwasdb2/gwasdb2/go_trait/DOID:1107
Set type: disease
Association: gene-disease associations by manual GWAS curation
Measurement: genetic association by data aggregation from genome-wide association and other genetic association studies

Genes (34):
APOE, TOMM40, LPA, LDLR, CRTC1, BARX1, DNAH11, SLC39A6, PTPDC1, ALDH1A2, LRFN2, SPARCL1, HECW1, KHDRBS2, ADARB2, HMGCR, MFHAS1, CNMD, ABCG8, GRID1, SLCO1B1, OSBPL10, DSG3, ELP2, FLJ45872,
AOX1, OTX2-AS1, MIR99AHG, APOC1, FBXO11, CETP, ABCC2, PLCXD2, RELN
